Gene set: Cyclin E1-CDK2 complex
Species: Homo sapiens
Database: Enrichr library Jensen COMPARTMENTS
Set type: proteins located in a subcellular compartment
Resource: http://compartments.jensenlab.org/

Genes (14):
- CCND1 (cyclin D1)
- CCNE1 (cyclin E1)
- CCNE2 (cyclin E2)
- CDC25A (cell division cycle 25A)
- CDC25C (cell division cycle 25C)
- CDK2 (cyclin dependent kinase 2)
- CDK4 (cyclin dependent kinase 4)
- CDK6 (cyclin dependent kinase 6)
- CDKN1B (cyclin dependent kinase inhibitor 1B)
- CHD8 (chromodomain helicase DNA binding protein 8)
- CHEK1 (checkpoint kinase 1)
- CHEK2 (checkpoint kinase 2)
- RBL2 (RB transcriptional corepressor like 2)
- TGFB1 (transforming growth factor beta 1)
